autophagy of mitochondrion
Aspergillus nidulans FGSC A4, Gene Ontology annotations

The autophagic process in which mitochondria are delivered to a type of vacuole and degraded in response to changing cellular conditions.

Identifier: GO:0000422
Parent terms: is a autophagy
Child terms with annotated genes: mitophagy (17)
Aspect: biological process
Evidence codes: IBA biological aspect of ancestor; IEA electronic annotation

Genes annotated directly (4):
- cdcA (phosphoprotein phosphatase CDC14): involved in, IEA
- atg4: involved in, IEA
- atg1 (serine/threonine protein kinase ATG1): involved in, IEA
- atg3: involved in, IBA; IEA

Genes annotated directly: involved in, IBA (8):
ANIA_04832, atg11, atg2, atg18, ANIA_07771, hsv2, atg12, ANIA_07724

Further genes annotated to more specific terms (15):
- atg17
- snx4
- atg13
- ANIA_10213 (beclin 1)
- phb1 (prohibitin subunit PHB1)
- ANIA_10728 (ATG3/ATG10 family protein)
- ANIA_01133 (Bax inhibitor-1 family protein)
- atg8
- ANIA_08874 (dynamin-related GTPase DNM1)
- atg7
- ANIA_04779 (NIPSNAP family protein)
- atg9
- ANIA_02273 (DUF1770 domain-containing protein)
- atg5
- ANIA_06073 (prohibitin subunit PHB2)
